Gene list: PMC4717889 F1
Species: Homo sapiens
Database: Enrichr library PFOCR Pathways 2023
Study: PMC4717889
Set type: genes read from a pathway figure of a published paper
Resource: https://pfocr.wikipathways.org/

Genes (17):
- CD14 (CD14 molecule)
- EGFR (epidermal growth factor receptor)
- IRF3 (interferon regulatory factor 3)
- JUN (Jun proto-oncogene, AP-1 transcription factor subunit)
- MYD88 (MYD88 innate immune signal transduction adaptor)
- RORA (RAR related orphan receptor A)
- SIGIRR (single Ig and TIR domain containing)
- TBK1 (TANK binding kinase 1)
- TIRAP (TIR domain containing adaptor protein)
- TLR1 (toll like receptor 1)
- TLR2 (toll like receptor 2)
- TLR3 (toll like receptor 3)
- TLR4 (toll like receptor 4)
- TLR6 (toll like receptor 6)
- TLR7 (toll like receptor 7)
- TLR9 (toll like receptor 9)
- TRAF6 (TNF receptor associated factor 6)
